O'nyong-nyong virus excised_polyprotein 1..747
Homo sapiens, Enrichr library Virus-Host PPI P-HIPSTer 2020

Set type: human proteins that interact, or are predicted to interact, with a virus or viral protein
Resource: http://phipster.org/

Genes (24):
SFN, YWHAH, TERF1, YWHAB, EGFR, FN1, RAD23B, GRB2, BAG3, ARHGEF4, YWHAE, LILRB1, SRC, CTNNB1, STAT1, ATM, STAT3, BRCA1, HSPA4, YWHAG, EP300, YWHAQ, YWHAZ, TERF2
